# Tall stature

Organism: Homo sapiens
Source: Human Phenotype Ontology gene annotations

A height above that which is expected according to age and gender norms.

Genes with this phenotype in their diseases (101):
- PTCH1 (patched 1): Monosomy 9q22.3 syndrome (ORPHA:77301, very frequent)
- SPTAN1 (spectrin alpha, non-erythrocytic 1): neuronopathy, distal hereditary motor, autosomal dominant 11 (OMIM:620528, 1/1)
- SLC6A8 (solute carrier family 6 member 8): creatine transporter deficiency (OMIM:300352)
- CCND1 (cyclin D1): Multiple myeloma (ORPHA:29073, occasional)
- ELN (elastin): Familial thoracic aortic aneurysm and aortic dissection (ORPHA:91387, occasional)
- NNT (nicotinamide nucleotide transhydrogenase): Familial glucocorticoid deficiency (ORPHA:361, occasional)
- MSL2 (MSL complex subunit 2): Karayol-Borroto-Haghshenas neurodevelopmental syndrome (OMIM:620985, 1/1)
- SMAD2 (SMAD family member 2): Loeys-Dietz syndrome 6 (OMIM:619656, 5/10); Loeys-Dietz syndrome (ORPHA:60030, frequent); Familial thoracic aortic aneurysm and aortic dissection (ORPHA:91387, occasional)
- HERC1 (HECT and RLD domain containing E3 ubiquitin protein ligase family member 1): macrocephaly, dysmorphic facies, and psychomotor retardation (OMIM:617011, 2/2)
- SMAD3 (SMAD family member 3): Loeys-Dietz syndrome (ORPHA:60030, frequent); Familial thoracic aortic aneurysm and aortic dissection (ORPHA:91387, occasional)
- SUFU (SUFU negative regulator of hedgehog signaling): Joubert syndrome 32 (OMIM:617757, 3/4)
- AGGF1 (angiogenic factor with G-patch and FHA domains 1): Capillary-lymphatic-venous malformation with segmental distribution (ORPHA:90308, frequent)
- EZH2 (enhancer of zeste 2 polycomb repressive complex 2 subunit): Weaver syndrome (ORPHA:3447, very frequent)
- SMS (spermine synthase): intellectual developmental disorder, X-linked, syndromic, Snyder-Robinson type (OMIM:309583)
- SOST (sclerostin): Sclerosteosis (ORPHA:3152, very frequent)
- GPC3 (glypican 3): Simpson-Golabi-Behmel syndrome (ORPHA:373, very frequent); Simpson-Golabi-Behmel syndrome type 1 (OMIM:312870)
- AGPAT2 (1-acylglycerol-3-phosphate O-acyltransferase 2): congenital generalized lipodystrophy type 1 (OMIM:608594)
- CYP19A1 (cytochrome P450 family 19 subfamily A member 1): Aromatase deficiency (ORPHA:91, very frequent)
- PTEN (phosphatase and tensin homolog): Bannayan-Riley-Ruvalcaba syndrome (ORPHA:109, occasional)
- IPO8 (importin 8): Loeys-Dietz syndrome (ORPHA:60030, frequent)
- MYLK (myosin light chain kinase): Familial thoracic aortic aneurysm and aortic dissection (ORPHA:91387, occasional)
- GPR101 (G protein-coupled receptor 101): Chromosome Xq26.3 Duplication Syndrome (OMIM:300942)
- FGFR3 (fibroblast growth factor receptor 3): camptodactyly-tall stature-scoliosis-hearing loss syndrome (OMIM:610474, 12/12)
- MC2R (melanocortin 2 receptor): glucocorticoid deficiency 1 (OMIM:202200); Familial glucocorticoid deficiency (ORPHA:361, occasional)
- UPF3B (UPF3B regulator of nonsense mediated mRNA decay): intellectual developmental disorder, X-linked, syndromic 14 (OMIM:300676, 2/11)
- MED12 (mediator complex subunit 12): intellectual developmental disorder, X-linked, syndromic, Lujan-Fryns type (OMIM:309520, 3/4)
- REL (REL proto-oncogene, NF-kB subunit): 2p15p16.1 microdeletion syndrome (ORPHA:261349, occasional)
- SUZ12 (SUZ12 polycomb repressive complex 2 subunit): Imagawa-Matsumoto syndrome (OMIM:618786); Weaver syndrome (ORPHA:3447, very frequent)
- AR (androgen receptor): Complete androgen insensitivity syndrome (ORPHA:99429, very frequent)
- PIGL (phosphatidylinositol glycan anchor biosynthesis class L): CHIME syndrome (ORPHA:3474, very frequent)
- PDE11A (phosphodiesterase 11A): Carney complex (ORPHA:1359, very rare)
- RERE (arginine-glutamic acid dipeptide repeats): neurodevelopmental disorder with or without anomalies of the brain, eye, or heart (OMIM:616975, 2/9)
- LRRC7 (leucine rich repeat containing 7): autosomal dominant intellectual developmental disorder 77 (OMIM:621415, 2/17)
- FIBP (FGF1 intracellular binding protein): tall stature-intellectual disability-renal anomalies syndrome (OMIM:617107)
- FBN1 (fibrillin 1): ectopia lentis 1, isolated, autosomal dominant (OMIM:129600, 1/23); Marfan syndrome (OMIM:154700); progeroid and marfanoid aspect-lipodystrophy syndrome (OMIM:616914, 1/1); 1 more
- MFAP5 (microfibril associated protein 5): Familial thoracic aortic aneurysm and aortic dissection (ORPHA:91387, occasional)
- PRKG1 (protein kinase cGMP-dependent 1): Familial thoracic aortic aneurysm and aortic dissection (ORPHA:91387, occasional)
- GLI3 (GLI family zinc finger 3): Acrocallosal syndrome (ORPHA:36, occasional)
- XPO1 (exportin 1): 2p15p16.1 microdeletion syndrome (ORPHA:261349, occasional)
- EFEMP2 (EGF-like fibulin extracellular matrix protein 2): Familial thoracic aortic aneurysm and aortic dissection (ORPHA:91387, occasional)
- SMAD4 (SMAD family member 4): Familial thoracic aortic aneurysm and aortic dissection (ORPHA:91387, occasional)
- PRKAR1A (protein kinase cAMP-dependent type I regulatory subunit alpha): Carney complex (ORPHA:1359, very rare)
- C1R (complement C1r): Ehlers-Danlos syndrome, periodontal type 1 (OMIM:130080, occasional)
- THSD4 (thrombospondin type 1 domain containing 4): Familial thoracic aortic aneurysm and aortic dissection (ORPHA:91387, occasional)
- TGFBR2 (transforming growth factor beta receptor 2): Loeys-Dietz syndrome (ORPHA:60030, frequent); Familial thoracic aortic aneurysm and aortic dissection (ORPHA:91387, occasional)
- DIS3L2 (DIS3 like 3'-5' exoribonuclease 2): Perlman syndrome (ORPHA:2849, very frequent)
- MYH11 (myosin heavy chain 11): Familial thoracic aortic aneurysm and aortic dissection (ORPHA:91387, occasional)
- UNC13A (unc-13 homolog A): intellectual developmental disorder with seizures and dysmorphic facies (OMIM:621457, 1/1)
- EHMT1 (euchromatic histone lysine methyltransferase 1): Kleefstra syndrome 1 (OMIM:610253, 8/111)
- TAF4 (TATA-box binding protein associated factor 4): intellectual developmental disorder, autosomal dominant 73 (OMIM:620450, 1/1)
- CHD8 (chromodomain helicase DNA binding protein 8): intellectual developmental disorder with autism and macrocephaly (OMIM:615032, 22/38)
- TGFB2 (transforming growth factor beta 2): Loeys-Dietz syndrome (ORPHA:60030, frequent); Loeys-Dietz syndrome 4 (OMIM:614816, 33/59); Familial thoracic aortic aneurysm and aortic dissection (ORPHA:91387, occasional)
- SRRM2 (serine/arginine repetitive matrix 2): intellectual developmental disorder, autosomal dominant 72 (OMIM:620439, 4/22)
- SHANK3 (SH3 and multiple ankyrin repeat domains 3): Phelan-McDermid syndrome (OMIM:606232, very frequent)
- DNMT3A (DNA methyltransferase 3 alpha): Tatton-Brown-Rahman overgrowth syndrome (OMIM:615879, 11/13)
- MEN1 (menin 1): Pituitary gigantism (ORPHA:99725, very frequent)
- LOX (lysyl oxidase): Familial thoracic aortic aneurysm and aortic dissection (ORPHA:91387, occasional)
- TGFB3 (transforming growth factor beta 3): Rienhoff syndrome (OMIM:615582, 12/43); Loeys-Dietz syndrome (ORPHA:60030, frequent); Familial thoracic aortic aneurysm and aortic dissection (ORPHA:91387, occasional)
- LHCGR (luteinizing hormone/choriogonadotropin receptor): Familial peripheral male-limited precocious puberty (ORPHA:3000, very frequent)
- BCL11A (BCL11 transcription factor A): 2p15p16.1 microdeletion syndrome (ORPHA:261349, occasional)
- MAT2A (methionine adenosyltransferase 2A): Familial thoracic aortic aneurysm and aortic dissection (ORPHA:91387, occasional)
- TRIM32 (tripartite motif containing 32): TRIM32-related limb-girdle muscular dystrophy R8 (ORPHA:1878, frequent)
- AIP (AHR interacting HSP90 co-chaperone): Pituitary gigantism (ORPHA:99725, very frequent)
- EED (embryonic ectoderm development): Cohen-Gibson syndrome (OMIM:617561)
- STAR (steroidogenic acute regulatory protein): Familial glucocorticoid deficiency (ORPHA:361, occasional)
- ESR1 (estrogen receptor 1): Estrogen resistance syndrome (ORPHA:785, very frequent)
- NFIX (nuclear factor I X): Marshall-Smith syndrome (OMIM:602535); Malan overgrowth syndrome (ORPHA:420179, frequent)
- ACTA2 (actin alpha 2, smooth muscle): Familial thoracic aortic aneurysm and aortic dissection (ORPHA:91387, occasional)
- MEGF8 (multiple EGF like domains 8): Carpenter syndrome (ORPHA:65759, very frequent)
- ABAT (4-aminobutyrate aminotransferase): GABA aminotransaminase deficiency (OMIM:613163, 1/2); Gamma-aminobutyric acid transaminase deficiency (ORPHA:2066, frequent)
- PIK3CA (phosphatidylinositol-4,5-bisphosphate 3-kinase catalytic subunit alpha): Capillary-lymphatic-venous malformation with segmental distribution (ORPHA:90308, frequent); CLAPO syndrome (ORPHA:168984, occasional)
- FOXE3 (forkhead box E3): Familial thoracic aortic aneurysm and aortic dissection (ORPHA:91387, occasional)
- LRP4 (LDL receptor related protein 4): Sclerosteosis (ORPHA:3152, very frequent)
- FBXO11 (F-box protein 11): intellectual developmental disorder with dysmorphic facies and behavioral abnormalities (OMIM:618089, 2/20)
- KLHL20 (kelch like family member 20): neurodevelopmental disorder with early-onset seizures, facial dysmorphism, and behavioral abnormalities (OMIM:621390, 2/13)
- CBS (cystathionine beta-synthase): classic homocystinuria (OMIM:236200)
- PLOD1 (procollagen-lysine,2-oxoglutarate 5-dioxygenase 1): Ehlers-Danlos syndrome, kyphoscoliotic type 1 (OMIM:225400, 11/15)
- FGF3 (fibroblast growth factor 3): Deafness with labyrinthine aplasia, microtia, and microdontia (ORPHA:90024, occasional)
- MC4R (melanocortin 4 receptor): (OMIM:618406)
- AMOTL1 (angiomotin like 1): craniofaciocardiohepatic syndrome (OMIM:621192, 5/13)
- NPR3 (natriuretic peptide receptor 3): Boudin-Mortier syndrome (OMIM:619543, 4/4)
- NPR2 (natriuretic peptide receptor 2): tall stature-scoliosis-macrodactyly of the great toes syndrome (OMIM:615923, 1/1)
- KIF7 (kinesin family member 7): Acrocallosal syndrome (ORPHA:36, occasional)
- PDGFRB (platelet derived growth factor receptor beta): skeletal overgrowth-craniofacial dysmorphism-hyperelastic skin-white matter lesions syndrome (OMIM:616592, 1/2)
- BSCL2 (BSCL2 lipid droplet biogenesis associated, seipin): congenital generalized lipodystrophy type 2 (OMIM:269700)
- MRAP (melanocortin 2 receptor accessory protein): Familial glucocorticoid deficiency (ORPHA:361, occasional)
- PAFAH1B1 (platelet activating factor acetylhydrolase 1b regulatory subunit 1): 17p13.3 microduplication syndrome (ORPHA:217385, occasional)
- HEY2 (hes related family bHLH transcription factor with YRPW motif 2): Familial thoracic aortic aneurysm and aortic dissection (ORPHA:91387, occasional)
- YWHAE (tyrosine 3-monooxygenase/tryptophan 5-monooxygenase activation protein epsilon): 17p13.3 microduplication syndrome (ORPHA:217385, occasional)
- CRNKL1 (crooked neck pre-mRNA splicing factor 1): progressive microcephaly with simplified gyral pattern and cerebellar hypoplasia (OMIM:621436, 1/7)
- APC2 (APC regulator of Wnt signaling pathway 2): Sotos syndrome (ORPHA:821, very frequent)
- TCF20 (transcription factor 20): developmental delay with variable intellectual impairment and behavioral abnormalities (OMIM:618430, 2/2)
- GPC4 (glypican 4): Simpson-Golabi-Behmel syndrome (ORPHA:373, very frequent)
- RNF135 (ring finger protein 135): Overgrowth-macrocephaly-facial dysmorphism syndrome (ORPHA:137634, very frequent)
- PYROXD1 (pyridine nucleotide-disulphide oxidoreductase domain 1): myofibrillar myopathy 8 (OMIM:617258, 4/9)
- NSD1 (nuclear receptor binding SET domain protein 1): Sotos syndrome (ORPHA:821, very frequent); Sotos syndrome (OMIM:117550, 1/1); Weaver syndrome (ORPHA:3447, very frequent)
- EFEMP1 (EGF-like fibulin extracellular matrix protein 1): cutis laxa, autosomal recessive, type 1d (OMIM:620780, 3/4)
- RAB23 (RAB23, member RAS oncogene family): Carpenter syndrome (ORPHA:65759, very frequent)
- SRY (sex determining region Y): 46,XY sex reversal 1 (OMIM:400044); 46,XX sex reversal 1 (OMIM:400045)
- TXNRD2 (thioredoxin reductase 2): Familial glucocorticoid deficiency (ORPHA:361, occasional)
- TGFBR1 (transforming growth factor beta receptor 1): Loeys-Dietz syndrome (ORPHA:60030, frequent); Familial thoracic aortic aneurysm and aortic dissection (ORPHA:91387, occasional)

Further genes annotated to more specific terms (82):
ATP6V1A, TPM3, KDM2B, CPLX1, COL2A1, ZDHHC9, KCNQ1OT1, TUBB4A, FKBP14, KBTBD13, ACTA1, NEB, COL6A1, LETM1, NSDHL, KCNQ1, HSPG2, POLR3A, WRN, KDM6B, NF1, STRADA, KRAS, TNNT1, MYPN,
KLHL41, MEG3, PTBP1, ARHGEF9, POR, NONO, NRAS, ATP6V1E1, H3-3B, CTBP1, GRIA3, PIGG, FBLN5, POLG, HECTD4, GeneID:105259599, NKAP, KMT2C, NELFA, CAMK2A, ASXL3, SPIN4, CDKN2B, DSE, CDKN1C,
DICER1, AKT1, SARS1, HRAS, MAN2B1, TIMM50, DLG4, COL1A2, MTM1, HPGD, SETD2, NSD2, FBN2, FARSB, TYMP, RTL1, HNRNPK, CDKN1B, DLK1, LARS2, CIC, PIGA, TGFB1, FAM20A, DNA2,
PIK3R2, CHST14, RET, ZNF469, IGF2, RNU2-2, TPM2

Identifier: HP:0000098
Synonyms: Accelerated linear growth; Increased body height; Increased linear growth
Parent terms: is a Abnormality of body height
Child terms with annotated genes: Disproportionate tall stature (41); Slender build (29); Overgrowth (48); Birth length greater than 97th percentile (4); Proportionate tall stature (8)
